# activation of meiosis involved in egg activation (GO:0060466)

Organism: Mus musculus
Source: miEAA, GO Annotations indirect mature

microRNAs (6):
mmu-miR-122-5p, mmu-miR-136-5p, mmu-miR-466d-5p, mmu-miR-466i-5p, mmu-miR-466k, mmu-miR-466l-5p
